GO0021772 olfactory bulb development
Rattus norvegicus, miEAA, miRWalk GO mature

microRNAs (1):
- rno-miR-23a-3p
